# hsa-miR-662

Organism: Homo sapiens
Source: Enrichr library TargetScan microRNA 2017
Set type: predicted targets of a microRNA
Resource: http://www.targetscan.org/

Genes (979):
ABCD1 ABHD12 ABI2 ABLIM2 ABTB1 ACADSB ACKR2 ACOT11 ACTR3 ACTR3C ADAM12 ADAM8 ADAMTSL1 ADAMTSL2 ADARB2 ADCY1 ADCY2 ADCY5 ADGRA2 ADGRE2 ADGRG3 ADH1C ADM2 ADNP2 ADORA1
AFAP1 AFDN AGPAT3 AHRR AIF1L AKT2 AKT3 ALDH4A1 ALG10 ALPI AMMECR1L ANAPC2 ANGPTL2 ANKDD1A ANKH ANKLE1 ANKLE2 ANKRD33B ANKRD37 ANKRD52 ANKS1A ANO1 APP AQP8 ARC
ARFGAP1 ARFIP1 ARHGAP35 ARHGDIA ARHGEF12 ARHGEF18 ARHGEF37 ARHGEF4 ARID1A ARID4B ARID5B ARL1 ARLN ARMC7 ARNT2 ASB1 ATAD1 ATF6 ATG2B ATOH8 ATP11A ATP13A4 ATP4A ATP5MF-PTCD1 ATP6V0E1
ATP8A1 ATPSCKMT ATXN1 B3GALT6 B3GNT6 B4GALT7 BACE1 BAX BBS12 BCL2L11 BCL2L2 BEAN1 BEND3 BEST1 BEX1 BICDL1 BLOC1S3 BMERB1 BMP7 BNC1 BORA BRF1 BRSK2 BSG BSPRY
BTBD18 BTBD2 BTBD9 BTN2A1 C10orf95 C11orf52 C11orf87 C12orf75 C14orf180 C19orf25 C1orf159 C22orf23 C22orf46P C3orf62 C5AR1 C6orf132 C6orf89 CABLES1 CABP5 CABP7 CACNA1C CACNB1 CACNB2 CACTIN CAMK1
CAMSAP1 CAPRIN1 CBX7 CCDC116 CCDC172 CCDC85C CCDC88B CCL16 CCNF CCR7 CD177 CD244 CD274 CD276 CD2BP2 CD300LF CD40 CD86 CDC34 CDC40 CDC42EP2 CDC42EP4 CDHR1 CDK18 CDK19
CDKN1A CDKN2B CDKN2C CDNF CDON CDT1 CDV3 CELSR1 CENPO CENPU CEP131 CEP170B CERS1 CFAP44 CFB CFLAR CFTR CHD5 CHD8 CHIC1 CHML CHMP1A CHMP3 CHRFAM7A CHRNA7
CHRNG CHST15 CIAO1 CISD1 CISD3 CLDN10 CLDN23 CLEC16A CLMN CLSTN3 CMTR1 CNN2 CNNM3 CNPY1 CNTNAP2 COL4A4 COL8A2 COLGALT2 COX7A2L COXFA4L2 CPLX2 CPSF4 CPSF6 CRB2 CRCT1
CRHR2 CRIPT CRISPLD2 CROCC CRTC1 CRY2 CSF1 CSF1R CSF3 CSNK1G2 CT62 CTDSP2 CTNND1 CTNS CUX1 CXCL12 CXCR5 CYP2S1 CYTH2 D2HGDH DAPK3 DBH DCAF7 DCTN1 DCTN2
DCUN1D4 DDOST DDTL DDX5 DDX51 DENND11 DENND5B DEPDC5 DFFB DHCR24 DHX33 DHX34 DIPK1B DIRAS1 DIRAS2 DIS3 DIXDC1 DLD DLG1 DLGAP2 DNAAF10 DNAAF8 DNAAF9 DNAJB1 DNAJB8
DNAJC3 DNAJC5 DNAL4 DOK4 DOLPP1 DOT1L DPYD DPYSL5 DUSP4 DUSP5 EBF4 EBI3 ECE1 EDAR EDARADD EEF1A1 EFHD2 EFNA3 EGFR EIF2S1 EIF4E1B ELAVL3 ELFN2 ENGASE ENOSF1
EPB41 EPB41L1 EPCAM EPHB1 EPN3 EPOP EPS8L1 ERC1 ERI1 ESPNL ESRRA ETF1 ETNK2 ETS2 EXTL3 FADS2 FAM107A FAM107B FAM153B FAM156A FAM156B FAM163A FAM171A1 FAM174B FAM219A
FAM53B FAM78A FAM86B1 FAM86B2 FAM86C1P FBLN2 FBXL18 FBXO31 FBXW2 FCSK FECH FGD1 FHIP2B FIGNL2 FLT1 FLT4 FOXL1 FOXL2NB FOXN3 FRMD8 FSTL4 FUT1 FXR1 GABRD GAK
GALNT18 GANC GAS1 GAS6 GAS7 GCG GCOM1 GDF10 GEMIN8 GET4 GID8 GIMAP1 GLI3 GLIS2 GLRA1 GLT1D1 GLT8D1 GORASP2 GP1BB GPC4 GPIHBP1 GPR68 GRAMD1A GRAP GRB10
GRHL2 GRM6 GSG1L GYG2 H2AZ2 HADH HAPLN4 HAVCR2 HBEGF HDAC11 HDAC4 HEPH HES2 HHEX HIC2 HIGD2A HIPK2 HIVEP2 HK2 HMGA1 HNF1A HNMT HOXA3 HPCA HPCAL4
HPS4 HS6ST1 HSD3B7 HSDL1 HSPB7 HSPBP1 HTT IBA57 ICOSLG IFIT2 IFITM10 IGF1R IKBKB IKZF1 IL15RA ILF2 ILRUN ING5 INKA2 INPP5B INPP5E INSIG1 IPCEF1 IPO11 IPPK
IQCN IQSEC2 IRF6 ITGA3 ITGAL ITPR2 ITPRIP IYD IZUMO4 JAKMIP3 JMJD4 KANK2 KAT6B KATNAL2 KAZN KBTBD6 KCNC1 KCNK3 KCNMA1 KCTD12 KCTD15 KCTD5 KDM2A KDM2B KDR
KHDRBS1 KIAA0040 KIAA0232 KIAA0513 KIAA0930 KIAA1671 KIAA1755 KIAA2013 KIF1A KIF26A KLF10 KLF12 KLF13 KLF6 KLHDC10 KLHL42 KLK2 KLLN KPNA6 KREMEN1 KRT32 KSR2 KTI12 LAPTM4B LCORL
LGSN LHFPL3 LHX5 LIMD1 LIMK1 LIN7A LINC01587 LINC02897 LMAN2 LMO7 LMTK1 LMTK2 LONRF2 LPA LPAR4 LPP LRATD1 LRATD2 LRIT3 LRRC15 LRRC24 LRRC45 LRRC4B LRTOMT LSAMP
LSS LTB4R LTBP2 LTBR LTO1 LY6E LY86 LY9 LYNX1 LYRM9 MAFG MAFK MAP1B MAP3K14 MARCHF10 MARK4 MASP1 MBLAC1 MBP MCFD2 MCM6 MECR MELTF METTL16 MFAP3L
MIA3 MICAL3 MIER2 MIR1915HG MISP MKX MLC1 MLLT1 MLPH MOCS1 MPRIP MRC2 MRFAP1L1 MRGBP MRM1 MROH1 MRPL2 MRPS24 MSI1 MSN MSRB3 MTG2 MTMR3 MTUS1 MVB12B
MYCL MYL3 NABP1 NANOS1 NATD1 NCALD NDRG1 NDRG4 NDUFAF6 NEGR1 NELFA NEURL4 NF2 NFAM1 NFAT5 NFATC1 NFE2L1 NFYA NHEJ1 NIPAL3 NKD1 NLRC5 NLRP1 NMT1 NOL12
NOMO1 NOMO2 NOMO3 NQO2 NR3C1 NRBP1 NRL NSD2 NSL1 NT5E NTRK2 NTSR1 NUP35 NUP50 NYAP1 NYX OAS2 OGFOD3 OLIG1 ONECUT2 ORC6 ORMDL1 P2RX2 PACSIN1 PACSIN2
PADI2 PAGR1 PAK4 PAK6-AS1 PARD3 PARD6G PARP8 PARVB PATE4 PAX6 PBRM1 PCNT PCYT1B PDAP1 PDCD6 PDE4C PDE7B PDGFA PDPK1 PDPN PDXP PDYN PFKFB3 PGC PGM5
PHF20 PI4KA PICK1 PIKFYVE PIP5K1C PITPNM2 PITPNM3 PKP1 PLA2G2F PLAC4 PLEKHG4B PLEKHM2 PLG PLXNC1 PMEPA1 PMM2 PNMA5 PNPLA5 PNPLA7 PODNL1 PODXL POFUT1 POLR2A POLR2D POM121L12
POU2F2 POU6F1 PPARGC1B PPIA PPM1D PPM1F PPP1R3G PRAMEF10 PRDM16 PREP PRKAR2A PRKCA PRKD2 PRMT6 PRMT8 PRR18 PRR20A PRR20B PRR20C PRR20D PRR20E PSD3 PSEN1 PTCD1 PTDSS1
PTGER4 PTK6 PTPN1 PTPRT PVR PXMP2 QSOX2 R3HCC1L RAB11FIP4 RAB22A RAB3D RAB3IP RAB40C RAB8B RABEP1 RAC1 RAI1 RALGAPA2 RALGPS2 RAPH1 RASAL2 RASL10A RBBP5 RBM18 RBM33
RBM38 RBP2 RCOR3 RERE REXO1 REXO1L1P RFLNB RFXAP RGS9BP RHBDD1 RILPL1 RIMKLA RIMS3 RIPK4 RNF103-CHMP3 RNF126 RNF144A RNF166 ROBO2 RPL13 RPL27A RPRML RPS6KL1 RPTOR RPUSD1
RTL3 RTP1 RUNX3 S100PBP S1PR3 SAR1B SART3 SBNO1 SC5D SCARB2 SCD5 SCN5A SCP2 SCRN1 SCRN3 SDC1 SDC2 SDF4 SEC14L2 SEC61A1 SELENOI SELENOS SEMA4C SET SETBP1
SETX SFMBT2 SGK1 SGSM1 SH2D1A SH2D5 SH3BP4 SH3PXD2B SH3TC2 SHANK3 SHISAL1 SIAE SIAH1 SIK3 SIRAL2 SIRPG SIRT2 SIRT6 SIX5 SKI SLC12A7 SLC16A14 SLC16A6 SLC23A3 SLC24A4
SLC25A10 SLC25A29 SLC26A4 SLC2A12 SLC2A3 SLC35H1 SLC41A2 SLC43A2 SLC6A3 SLC6A6 SLC71A1 SLC7A1 SLC7A14 SLC8A2 SLIT1 SLITRK5 SMAD3 SMAD4 SMCR8 SMIM12 SMPD3 SMU1 SNX29 SNX30 SNX8
SORBS3 SORCS2 SOST SOX12 SP2 SPATA2 SPECC1L SPEF1 SPIRE1 SPNS3 SPOCK2 SPOUT1 SPPL2B SPRY1 SPTA1 SPTBN1 SPTLC1 SREBF1 SRP19 SRRM2 SRRM3 SRRM4 SSR1 SSTR1 SSTR5
ST3GAL1 ST3GAL4 ST6GAL1 STK11 STK40 STMN3 STN1 STRADB STUM STX1A STX1B STX2 SULT4A1 SUPT7L SUSD6 SWAP70 SYNGR2 SYP SYT7 SZT2 TAF11 TAOK2 TAPBP TARS3 TBC1D14
TBC1D22A TBX15 TCF20 TCF3 TEAD1 TEAD4 TECPR1 TELO2 TENT5A TENT5C TERF2 TET2 TFAP2B TFF3 THAP8 THSD7A TIMP2 TKFC TLN2 TLR6 TLX1 TMCO1 TMEM102 TMEM105 TMEM150A
TMEM150C TMEM154 TMEM182 TMEM185A TMEM201 TMEM259 TMEM92 TNFRSF25 TNFSF4 TNNI1 TNNT3 TNPO2 TNS1 TOLLIP TOMM40 TOR4A TP53TG3 TP53TG3B TPCN2 TPPP TRADD TRAF1 TRAF3 TRAF7 TRARG1
TRIB2 TRIM11 TRIM56 TRL-AAG2-3 TRMT5 TRPM2 TSLP TSPAN3 TSPAN9 TSPOAP1 TTC7A TVP23A TXLNA TXN2 UBALD2 UBAP2 UBE2G1 UBE2O UBR2 UCK1 UHRF1 UNC5B UNK UNKL UQCC3
URB1 URGCP-MRPS24 USP40 USP46 USP48 USP5 UVRAG VAT1L VCPIP1 VGLL4 VIPR2 VPS53 VSTM2L VSTM4 VWA5B1 WASF3 WDR20 WDR37 WDR72 WSCD1 XYLT2 YIPF6 YOD1 YPEL2 ZBP1
ZBTB38 ZBTB42 ZBTB7A ZC3H6 ZCCHC24 ZDHHC3 ZDHHC8 ZFAND5 ZFP1 ZFP30 ZFP41 ZFP91 ZFR2 ZFTA ZFX ZFYVE21 ZGPAT ZKSCAN1 ZKSCAN8 ZMIZ1 ZMIZ2 ZNF134 ZNF136 ZNF148 ZNF169
ZNF219 ZNF223 ZNF250 ZNF264 ZNF320 ZNF324 ZNF37A ZNF395 ZNF418 ZNF436 ZNF469 ZNF471 ZNF500 ZNF532 ZNF547 ZNF618 ZNF678 ZNF70 ZNF701 ZNF707 ZNF829 ZNF84 ZNHIT6 ZNRF1 ZSCAN2
ZSCAN25 ZSCAN29 ZSWIM4 ZXDC
